Disease: decubitus ulcer
Species: Rattus norvegicus
Database: Alliance of Genome Resources disease annotations
Description: A chronic ulcer of skin where the ulcer is an ulceration of tissue deprived of adequate blood supply by prolonged pressure.
Identifier: DOID:8717
Synonyms: Bedsore; bed sore; Bedsores; bed sores; decubitus (pressure) ulcer; decubitus ulcer any site
Parent terms: is a chronic ulcer of skin
Evidence codes: IEA electronic annotation; IEP expression pattern

Associated genes (5):
- Fgf2 (fibroblast growth factor 2): marker, IEP PMID:23740668
- Hif1a (hypoxia inducible factor 1 subunit alpha): marker, IEP PMID:20223667
- Il10 (interleukin 10): marker, IEP PMID:26177082
- Kdr (kinase insert domain receptor): marker via orthology, IEA based on KDR (Hsa)
- Vegfa (vascular endothelial growth factor A): marker via orthology, IEA based on VEGFA (Hsa) | marker, IEP PMID:23740668
